# regulation of excitatory synapse assembly

Organism: Homo sapiens
Source: Harmonizome dataset GO Biological Process Annotations 2025
Set type: biological process
Association: gene-biological process associations from curated gene annotations
Measurement: association by literature curation

Genes (8):
ABI3, CLSTN3, LRFN4, LRRC4B, PTPN13, SEMA4A, VSTM5, WNT7A

Link: http://amigo.geneontology.org/amigo/term/GO:1904889
